regulation of spindle organization
Homo sapiens, Harmonizome dataset GO Biological Process Annotations 2023

Any process that modulates the rate, frequency or extent of the assembly, arrangement of constituent parts, or disassembly of the microtubule spindle. (Gene Ontology, GO_0090224)

Link: http://amigo.geneontology.org/amigo/term/GO_0090224
Set type: biological process
Association: gene-biological process associations from curated gene annotations
Measurement: association by literature curation

Genes (21):
- GNAI1 (G protein subunit alpha i1)
- NUP62 (nucleoporin 62)
- DYNC1H1 (dynein cytoplasmic 1 heavy chain 1)
- CPAP (centrosome assembly and centriole elongation protein)
- RNF4 (ring finger protein 4)
- DCTN1 (dynactin subunit 1)
- PARP3 (poly(ADP-ribose) polymerase family member 3)
- ANKRD53 (ankyrin repeat domain 53)
- NUMA1 (nuclear mitotic apparatus protein 1)
- STIL (STIL centriolar assembly protein)
- FSD1 (fibronectin type III and SPRY domain containing 1)
- TPX2 (TPX2 microtubule nucleation factor)
- SASS6 (SAS-6 centriolar assembly protein)
- TACC3 (transforming acidic coiled-coil containing protein 3)
- RAE1 (ribonucleic acid export 1)
- MAP9 (microtubule associated protein 9)
- BORA (BORA aurora kinase A activator)
- GPSM2 (G protein signaling modulator 2)
- PSRC1 (proline and serine rich coiled-coil 1)
- SENP6 (SUMO specific peptidase 6)
- CLTC (clathrin heavy chain)
